Organism: Sus scrofa
Source: Gene Ontology annotations
Aspect: biological process
Further genes annotated only to more specific terms: 625
Evidence codes: IBA biological aspect of ancestor; IEA electronic annotation

Genes annotated directly: involved in, IEA (83):
- POP4 (POP4 homolog, ribonuclease P/MRP subunit)
- C18orf21
- TRUB2 (TruB pseudouridine synthase family member 2)
- SF3A1 (splicing factor 3a subunit 1)
- RTCB (RNA 2',3'-cyclic phosphate and 5'-OH ligase)
- MRM1 (mitochondrial rRNA methyltransferase 1)
- SUGP2 (SURP and G-patch domain containing 2)
- NSUN4 (NOP2/Sun RNA methyltransferase 4)
- SUGP1 (SURP and G-patch domain containing 1)
- EXOSC2 (exosome component 2)
- CRNKL1 (crooked neck pre-mRNA splicing factor 1)
- TRMT2A (tRNA methyltransferase 2 homolog A)
- TRMT61A (tRNA methyltransferase 61A)
- TRUB1 (TruB pseudouridine synthase family member 1)
- EXOSC8 (exosome component 8)
- RCL1 (RNA terminal phosphate cyclase like 1)
- XAB2 (XPA binding protein 2)
- ADARB1 (adenosine deaminase RNA specific B1)
- EXOSC3 (exosome component 3)
- WBP11 (WW domain binding protein 11)
- SART3 (spliceosome associated factor 3, U4/U6 recycling protein)
- LSM4 (LSM4 homolog, U6 small nuclear RNA and mRNA degradation associated)
- Sus scrofa (pig) snoRNA (ENSSSCG00000061739.1, ENSSSCG00045019629.1)
- EXOSC1 (exosome component 1)
- ZNF830 (zinc finger protein 830)
- RTCA (RNA 3'-terminal phosphate cyclase)
- Sus scrofa (pig) Small nucleolar RNA U3 (ENSSSCG00000045814.1)
- EXOSC4 (exosome component 4)
- TMTC1 (transmembrane O-mannosyltransferase targeting cadherins 1)
- Sus scrofa (pig) Small nucleolar RNA U3 (ENSSSCG00000061473.1)
- TRNT1 (tRNA nucleotidyl transferase 1)
- Sus scrofa (pig) Small nucleolar RNA U3 (ENSSSCG00000056529.1, ENSSSCG00045019643.1)
- SFSWAP (splicing factor SWAP)
- ZRANB2 (zinc finger RANBP2-type containing 2)
- DROSHA (drosha ribonuclease III)
- Sus scrofa (pig) snoRNA (ENSSSCG00000052388.1)
- MIR664 (microRNA mir-664)
- RMP64 (ribonuclease MRP subunit p64)
- ZFC3H1 (zinc finger C3H1-type containing)
- MIR6516 (microRNA mir-6516)
- PNPT1 (polyribonucleotide nucleotidyltransferase 1)
- EXOSC10 (exosome component 10)
- SNRPD3 (small nuclear ribonucleoprotein D3 polypeptide)
- EXOSC6 (exosome component 6)
- EXOSC9 (exosome component 9)
- CSTF3 (cleavage stimulation factor subunit 3)
- NRDE2 (NRDE-2, necessary for RNA interference, domain containing)
- NSUN3 (NOP2/Sun RNA methyltransferase 3)
- MRPL44 (mitochondrial ribosomal protein L44)
- PRPF6
- FASTKD2 (FAST kinase domains 2)
- LARP7 (La ribonucleoprotein 7, transcriptional regulator)
- Sus scrofa (pig) snoRNA (ENSSSCG00000062413.1)
- UTP6 (UTP6 small subunit processome component)
- PDCD11 (programmed cell death 11)
- SSB (small RNA binding exonuclease protection factor La)
- DICER1 (dicer 1, ribonuclease III)
- PRPF39
- CHERP (calcium homeostasis endoplasmic reticulum protein)
- MIR1839 (microRNA mir-1839)
- DKC1 (dyskerin pseudouridine synthase 1)
- LOC100620498 (uncharacterized LOC100620498)
- Sus scrofa (pig) snoRNA (multiple genes)
- Sus scrofa (pig) Small nucleolar RNA U3 (ENSSSCG00000057963.1)
- NOP2 (NOP2 nucleolar protein)
- MRM3 (mitochondrial rRNA methyltransferase 3)
- CLP1 (cleavage factor polyribonucleotide kinase subunit 1)
- DIS3L (DIS3 like exosome 3'-5' exoribonuclease)
- RPP21 (ribonuclease P/MRP subunit p21)
- SNRPD1 (small nuclear ribonucleoprotein D1 polypeptide)
- LARP6 (La ribonucleoprotein 6, translational regulator)
- NOL9 (nucleolar protein 9)
- POP7 (POP7 homolog, ribonuclease P/MRP subunit)
- DDX54 (DEAD-box helicase 54)
- RBM8A (RNA binding motif protein 8A)
- SRSF3 (serine and arginine rich splicing factor 3)
- DIS3 (DIS3 homolog, exosome endoribonuclease and 3'-5' exoribonuclease)
- TRMT2B (tRNA methyltransferase 2 homolog B)
- TARBP1 (TAR (HIV-1) RNA binding protein 1)
- ELAVL4 (ELAV like RNA binding protein 4)
- Sus scrofa (pig) Small nucleolar RNA U3 (multiple genes)
- U2SURP (U2 snRNP associated SURP domain containing)
- ADAT1 (adenosine deaminase tRNA specific 1)

Genes annotated directly: involved in, IBA (8):
- REXO4 (REX4 homolog, 3'-5' exonuclease)
- ISG20L2 (interferon stimulated exonuclease gene 20 like 2)
- RNASEL (ribonuclease L)
- AEN (apoptosis enhancing nuclease)
- EXD2 (exonuclease 3'-5' domain containing 2)
- ZCCHC8 (zinc finger CCHC-type containing 8)
- ISG20 (interferon stimulated exonuclease gene 20)
- DNTTIP2 (deoxynucleotidyltransferase terminal interacting protein 2)

Genes annotated directly: involved in, IEA; IBA (4):
- ADAD1 (adenosine deaminase domain containing 1)
- ADARB2 (adenosine deaminase RNA specific B2 (inactive))
- ADAD2 (adenosine deaminase domain containing 2)
- ADAR (adenosine deaminase RNA specific)

Complexes and other annotated entities (338):
- lncRNA (ENSSSCG00000041401.2): involved in, IEA
- lncRNA (ENSSSCG00000044205.1): involved in, IEA
- lncRNA (ENSSSCG00000048420.2): involved in, IEA
- lncRNA (ENSSSCG00000048556.2): involved in, IEA
- lncRNA (ENSSSCG00000054857.1): involved in, IEA
- lncRNA (ENSSSCG00000057394.1): involved in, IEA
- lncRNA (ENSSSCG00000060611.1): involved in, IEA
- lncRNA (ENSSSCG00000062252.1): involved in, IEA
- lncRNA (ENSSSCG00005000835.1): involved in, IEA
- lncRNA (ENSSSCG00005017649.1): involved in, IEA
- lncRNA (ENSSSCG00005022229.1): involved in, IEA
- lncRNA (ENSSSCG00005026847.1): involved in, IEA
- lncRNA (ENSSSCG00005029672.1): involved in, IEA
- lncRNA (ENSSSCG00005032185.1): involved in, IEA
- lncRNA (ENSSSCG00005032223.1): involved in, IEA
- lncRNA (ENSSSCG00005033198.1): involved in, IEA
- lncRNA (ENSSSCG00005033280.1): involved in, IEA
- lncRNA (ENSSSCG00005033346.1): involved in, IEA
- lncRNA (ENSSSCG00005041269.1): involved in, IEA
- lncRNA (ENSSSCG00015002005.1): involved in, IEA
- lncRNA (ENSSSCG00015007700.1, ENSSSCG00060033627.1): involved in, IEA
- lncRNA (ENSSSCG00015008985.1): involved in, IEA
- lncRNA (ENSSSCG00015009984.1): involved in, IEA
- lncRNA (ENSSSCG00015020536.1): involved in, IEA
- lncRNA (ENSSSCG00015034743.1): involved in, IEA
- lncRNA (ENSSSCG00015038367.1, ENSSSCG00040017371.1): involved in, IEA
- lncRNA (ENSSSCG00015046098.1): involved in, IEA
- lncRNA (ENSSSCG00015046201.1): involved in, IEA
- lncRNA (ENSSSCG00015046414.1): involved in, IEA
- lncRNA (ENSSSCG00015062497.1): involved in, IEA
- lncRNA (ENSSSCG00015063012.1): involved in, IEA
- lncRNA (ENSSSCG00015069794.1): involved in, IEA
- lncRNA (ENSSSCG00015072848.1, ENSSSCG00060048064.1): involved in, IEA
- lncRNA (ENSSSCG00015080479.1): involved in, IEA
- lncRNA (ENSSSCG00025006936.1): involved in, IEA
- lncRNA (ENSSSCG00025017318.1): involved in, IEA
- lncRNA (ENSSSCG00025022543.1): involved in, IEA
- lncRNA (ENSSSCG00025022543.1, ENSSSCG00035040062.1, ENSSSCG00045025208.1): involved in, IEA
- lncRNA (ENSSSCG00025024159.1): involved in, IEA
- lncRNA (ENSSSCG00025031998.1): involved in, IEA
- lncRNA (ENSSSCG00025033969.1): involved in, IEA
- lncRNA (ENSSSCG00025051190.1): involved in, IEA
- lncRNA (ENSSSCG00025056281.1): involved in, IEA
- lncRNA (ENSSSCG00025059353.1): involved in, IEA
- lncRNA (ENSSSCG00025072970.1): involved in, IEA
- lncRNA (ENSSSCG00025073103.1): involved in, IEA
- lncRNA (ENSSSCG00025075333.1): involved in, IEA
- lncRNA (ENSSSCG00025076238.1): involved in, IEA
- lncRNA (ENSSSCG00030000059.1, ENSSSCG00055017326.1): involved in, IEA
- lncRNA (ENSSSCG00030003288.1): involved in, IEA
- lncRNA (ENSSSCG00030003719.1): involved in, IEA
- lncRNA (ENSSSCG00030011859.1): involved in, IEA
- lncRNA (ENSSSCG00030013122.1): involved in, IEA
- lncRNA (ENSSSCG00030013231.1): involved in, IEA
- lncRNA (ENSSSCG00030023808.1): involved in, IEA
- lncRNA (ENSSSCG00030027125.1): involved in, IEA
- lncRNA (ENSSSCG00030032216.1): involved in, IEA
- lncRNA (ENSSSCG00030032304.1): involved in, IEA
- lncRNA (ENSSSCG00030037391.1): involved in, IEA
- lncRNA (ENSSSCG00030046153.1): involved in, IEA
- lncRNA (ENSSSCG00030047896.1): involved in, IEA
- lncRNA (ENSSSCG00030056307.1): involved in, IEA
- lncRNA (ENSSSCG00030062541.1): involved in, IEA
- lncRNA (ENSSSCG00030063811.1): involved in, IEA
- lncRNA (ENSSSCG00030064653.1): involved in, IEA
- lncRNA (ENSSSCG00035013441.1, ENSSSCG00065039452.1): involved in, IEA
- lncRNA (ENSSSCG00035013836.1): involved in, IEA
- lncRNA (ENSSSCG00035023802.1): involved in, IEA
- lncRNA (ENSSSCG00035040062.1): involved in, IEA
- lncRNA (ENSSSCG00035040587.1, ENSSSCG00055014694.1, ENSSSCG00065014725.1): involved in, IEA
- lncRNA (ENSSSCG00035043352.1): involved in, IEA
- lncRNA (ENSSSCG00035044527.1): involved in, IEA
- lncRNA (ENSSSCG00035044871.1): involved in, IEA
- lncRNA (ENSSSCG00035046235.1): involved in, IEA
- lncRNA (ENSSSCG00035052006.1): involved in, IEA
- lncRNA (ENSSSCG00035053869.1): involved in, IEA
- lncRNA (ENSSSCG00035059761.1): involved in, IEA
- lncRNA (ENSSSCG00035062994.1): involved in, IEA
- lncRNA (ENSSSCG00035077687.1): involved in, IEA
- lncRNA (ENSSSCG00035077735.1): involved in, IEA
- lncRNA (ENSSSCG00035078776.1, ENSSSCG00055011660.1): involved in, IEA
- lncRNA (ENSSSCG00040003053.1): involved in, IEA
- lncRNA (ENSSSCG00040006714.1): involved in, IEA
- lncRNA (ENSSSCG00040015116.1): involved in, IEA
- lncRNA (ENSSSCG00040017371.1): involved in, IEA
- lncRNA (ENSSSCG00040028328.1): involved in, IEA
- lncRNA (ENSSSCG00040032027.1): involved in, IEA
- lncRNA (ENSSSCG00040044043.1): involved in, IEA
- lncRNA (ENSSSCG00040044919.1): involved in, IEA
- lncRNA (ENSSSCG00040045900.1): involved in, IEA
- lncRNA (ENSSSCG00040049800.1): involved in, IEA
- lncRNA (ENSSSCG00040065467.1): involved in, IEA
- lncRNA (ENSSSCG00040065933.1): involved in, IEA
- lncRNA (ENSSSCG00045008235.1): involved in, IEA
- lncRNA (ENSSSCG00045011839.1): involved in, IEA
- lncRNA (ENSSSCG00045012584.1): involved in, IEA
- lncRNA (ENSSSCG00045016077.1): involved in, IEA
- lncRNA (ENSSSCG00045016644.1): involved in, IEA
- lncRNA (ENSSSCG00045017262.1): involved in, IEA
- lncRNA (ENSSSCG00045027683.1): involved in, IEA
- lncRNA (ENSSSCG00045032679.1): involved in, IEA
- lncRNA (ENSSSCG00045039464.1): involved in, IEA
- lncRNA (ENSSSCG00050000393.1): involved in, IEA
- lncRNA (ENSSSCG00050010952.1): involved in, IEA
- lncRNA (ENSSSCG00050012842.1): involved in, IEA
- lncRNA (ENSSSCG00050013531.1): involved in, IEA
- lncRNA (ENSSSCG00050017688.1): involved in, IEA
- lncRNA (ENSSSCG00050019404.1): involved in, IEA
- lncRNA (ENSSSCG00050036716.1): involved in, IEA
- lncRNA (ENSSSCG00050040940.1): involved in, IEA
- lncRNA (ENSSSCG00050054634.1): involved in, IEA
- lncRNA (ENSSSCG00050055107.1): involved in, IEA
- lncRNA (ENSSSCG00050061403.1): involved in, IEA
- lncRNA (ENSSSCG00050075781.1): involved in, IEA
- lncRNA (ENSSSCG00050077503.1): involved in, IEA
- lncRNA (ENSSSCG00055001736.1): involved in, IEA
- lncRNA (ENSSSCG00055002807.1): involved in, IEA
- lncRNA (ENSSSCG00055004332.1): involved in, IEA
- lncRNA (ENSSSCG00055005796.1): involved in, IEA
- lncRNA (ENSSSCG00055005858.1): involved in, IEA
- lncRNA (ENSSSCG00055018377.1): involved in, IEA
- lncRNA (ENSSSCG00055020256.1): involved in, IEA
- lncRNA (ENSSSCG00055022930.1): involved in, IEA
- lncRNA (ENSSSCG00055024557.1): involved in, IEA
- lncRNA (ENSSSCG00055024640.1): involved in, IEA
- lncRNA (ENSSSCG00055024826.1): involved in, IEA
- lncRNA (ENSSSCG00055028374.1): involved in, IEA
- lncRNA (ENSSSCG00055030959.1): involved in, IEA
- lncRNA (ENSSSCG00060007169.1): involved in, IEA
- lncRNA (ENSSSCG00060008371.1): involved in, IEA
- lncRNA (ENSSSCG00060008893.1): involved in, IEA
- lncRNA (ENSSSCG00060013491.1): involved in, IEA
- lncRNA (ENSSSCG00060030338.1): involved in, IEA
- lncRNA (ENSSSCG00060034014.1): involved in, IEA
- lncRNA (ENSSSCG00060037094.1): involved in, IEA
- lncRNA (ENSSSCG00060063998.1): involved in, IEA
- lncRNA (ENSSSCG00060066211.1): involved in, IEA
- lncRNA (ENSSSCG00060067372.1): involved in, IEA
- lncRNA (ENSSSCG00065007798.1): involved in, IEA
- lncRNA (ENSSSCG00065009800.1): involved in, IEA
- lncRNA (ENSSSCG00065011037.1): involved in, IEA
- lncRNA (ENSSSCG00065012494.1): involved in, IEA
- lncRNA (ENSSSCG00065015125.1): involved in, IEA
- lncRNA (ENSSSCG00065034010.1): involved in, IEA
- lncRNA (ENSSSCG00065034522.1): involved in, IEA
- lncRNA (ENSSSCG00065040099.1): involved in, IEA
- lncRNA (ENSSSCG00065042616.1): involved in, IEA
- lncRNA (ENSSSCG00065057166.1): involved in, IEA
- lncRNA (ENSSSCG00065060827.1): involved in, IEA
- lncRNA (ENSSSCG00065071174.1): involved in, IEA
- lncRNA (ENSSSCG00065077207.1): involved in, IEA
- lncRNA (ENSSSCG00070000088.1): involved in, IEA
- lncRNA (ENSSSCG00070001344.1): involved in, IEA
- lncRNA (ENSSSCG00070002224.1): involved in, IEA
- lncRNA (ENSSSCG00070002678.1): involved in, IEA
- lncRNA (ENSSSCG00070002781.1): involved in, IEA
- lncRNA (ENSSSCG00070003110.1): involved in, IEA
- lncRNA (ENSSSCG00070003903.1): involved in, IEA
- lncRNA (ENSSSCG00070004608.1): involved in, IEA
- lncRNA (ENSSSCG00070004859.1): involved in, IEA
- lncRNA (ENSSSCG00070005519.1): involved in, IEA
- lncRNA (ENSSSCG00070005576.1): involved in, IEA
- lncRNA (ENSSSCG00070005923.1): involved in, IEA
- lncRNA (ENSSSCG00070006168.1): involved in, IEA
- lncRNA (ENSSSCG00070006275.1): involved in, IEA
- lncRNA (ENSSSCG00070006321.1): involved in, IEA
- lncRNA (ENSSSCG00070007013.1): involved in, IEA
- lncRNA (ENSSSCG00070007079.1): involved in, IEA
- lncRNA (ENSSSCG00070007636.1): involved in, IEA
- lncRNA (ENSSSCG00070008112.1): involved in, IEA
- lncRNA (ENSSSCG00070008838.1): involved in, IEA
- lncRNA (ENSSSCG00070009934.1): involved in, IEA
- lncRNA (ENSSSCG00070010559.1): involved in, IEA
- lncRNA (ENSSSCG00070010573.1): involved in, IEA
- lncRNA (ENSSSCG00070010641.1): involved in, IEA
- lncRNA (ENSSSCG00070010649.1): involved in, IEA
- lncRNA (ENSSSCG00070010655.1): involved in, IEA
- lncRNA (ENSSSCG00070010794.1): involved in, IEA
- lncRNA (ENSSSCG00070010799.1): involved in, IEA
- lncRNA (ENSSSCG00070011116.1): involved in, IEA
- lncRNA (ENSSSCG00070011409.1): involved in, IEA
- lncRNA (ENSSSCG00070011643.1): involved in, IEA
- lncRNA (ENSSSCG00070011651.1): involved in, IEA
- lncRNA (ENSSSCG00070011668.1): involved in, IEA
- lncRNA (ENSSSCG00070012102.1): involved in, IEA
- lncRNA (ENSSSCG00070012395.1): involved in, IEA
- lncRNA (ENSSSCG00070012850.1): involved in, IEA
- lncRNA (ENSSSCG00070013429.1): involved in, IEA
- lncRNA (ENSSSCG00070013436.1): involved in, IEA
- lncRNA (ENSSSCG00070013443.1): involved in, IEA
- lncRNA (ENSSSCG00070014723.1): involved in, IEA
- lncRNA (ENSSSCG00070015541.1): involved in, IEA
- lncRNA (ENSSSCG00070015949.1): involved in, IEA
- lncRNA (ENSSSCG00070016547.1): involved in, IEA
- lncRNA (ENSSSCG00070017346.1): involved in, IEA
- lncRNA (ENSSSCG00070018975.1): involved in, IEA
- lncRNA (ENSSSCG00070019002.1): involved in, IEA
- lncRNA (ENSSSCG00070019018.1): involved in, IEA
- lncRNA (ENSSSCG00070019029.1): involved in, IEA
- lncRNA (ENSSSCG00070023656.1): involved in, IEA
- lncRNA (ENSSSCG00070024738.1): involved in, IEA
- lncRNA (ENSSSCG00070025011.1): involved in, IEA
- miRNA (multiple genes): involved in, IEA
- partial small cajal body-specific RNA 17: involved in, IEA
- PIILA: involved in, IEA
- pSNORD104: involved in, IEA
- pSNORD121A: involved in, IEA
- pSNORD19B: involved in, IEA
- pSNORD26: involved in, IEA
- pSNORD3 cluster: involved in, IEA
- pSNORD4B: involved in, IEA
- pSNORD54: involved in, IEA
- scRNA (ENSSSCG00005001098.1): involved in, IEA
- scRNA (ENSSSCG00005005228.1): involved in, IEA
- scRNA (ENSSSCG00005005742.1, ENSSSCG00035003960.1): involved in, IEA
- scRNA (ENSSSCG00005038445.1): involved in, IEA
- scRNA (ENSSSCG00005042720.1, ENSSSCG00050059429.1): involved in, IEA
- scRNA (ENSSSCG00015005676.1): involved in, IEA
- scRNA (ENSSSCG00015036544.1): involved in, IEA
- scRNA (ENSSSCG00015067245.1, ENSSSCG00030038383.1, ENSSSCG00040062566.1, ENSSSCG00060041019.1): involved in, IEA
- scRNA (ENSSSCG00030009772.1): involved in, IEA
- scRNA (ENSSSCG00030016904.1): involved in, IEA
- scRNA (ENSSSCG00030074381.1): involved in, IEA
- scRNA (ENSSSCG00050073828.1): involved in, IEA
- scRNA (ENSSSCG00060036425.1): involved in, IEA
- scRNA (ENSSSCG00060047583.1): involved in, IEA
- scRNA (ENSSSCG00060069815.1): involved in, IEA
- scRNA (ENSSSCG00065072302.1, ENSSSCG00070008933.1): involved in, IEA
- scRNA (ENSSSCG00070002354.1): involved in, IEA
- scRNA (multiple genes): involved in, IEA
- Small nucleolar RNA SNORA70 (ENSSSCG00005000329.1): involved in, IEA
- Small nucleolar RNA SNORA70 (ENSSSCG00015021314.1): involved in, IEA
- Small nucleolar RNA SNORA70 (ENSSSCG00015050696.1, ENSSSCG00040003341.1, ENSSSCG00060052519.1): involved in, IEA
- Small nucleolar RNA SNORA70 (ENSSSCG00030038817.1): involved in, IEA
- Small nucleolar RNA SNORA70 (ENSSSCG00030052028.1): involved in, IEA
- Small nucleolar RNA SNORA70 (ENSSSCG00040064404.1): involved in, IEA
- Small nucleolar RNA SNORA70 (ENSSSCG00070021424.1): involved in, IEA
- Small nucleolar RNA SNORA70 (ENSSSCG00070025296.1): involved in, IEA
- Small nucleolar RNA SNORA71 (ENSSSCG00055015369.1): involved in, IEA
- Small nucleolar RNA SNORA72 (ENSSSCG00005039540.1): involved in, IEA
- Small nucleolar RNA SNORD116 (ENSSSCG00015034002.1): involved in, IEA
- Small nucleolar RNA SNORD116 (ENSSSCG00030032200.1): involved in, IEA
- Small nucleolar RNA SNORD116 (ENSSSCG00030053193.1): involved in, IEA
- Small nucleolar RNA SNORD116 (ENSSSCG00070004214.1): involved in, IEA
- Small nucleolar RNA U3 (ENSSSCG00005003479.1): involved in, IEA
- Small nucleolar RNA U3 (ENSSSCG00005016729.1): involved in, IEA
- Small nucleolar RNA U3 (ENSSSCG00005018421.1, ENSSSCG00015068857.1, ENSSSCG00040068548.1): involved in, IEA
- Small nucleolar RNA U3 (ENSSSCG00015016101.1, ENSSSCG00030049647.1): involved in, IEA
- Small nucleolar RNA U3 (ENSSSCG00015025841.1): involved in, IEA
- Small nucleolar RNA U3 (ENSSSCG00025060127.1): involved in, IEA
- Small nucleolar RNA U3 (ENSSSCG00030024296.1): involved in, IEA
- Small nucleolar RNA U3 (ENSSSCG00030047053.1): involved in, IEA
- Small nucleolar RNA U3 (ENSSSCG00035047180.1): involved in, IEA
- Small nucleolar RNA U3 (ENSSSCG00035059604.1): involved in, IEA
- Small nucleolar RNA U3 (ENSSSCG00045027812.1): involved in, IEA
- Small nucleolar RNA U3 (ENSSSCG00050001507.1): involved in, IEA
- Small nucleolar RNA U3 (ENSSSCG00050008114.1): involved in, IEA
- Small nucleolar RNA U3 (ENSSSCG00050043467.1): involved in, IEA
- Small nucleolar RNA U3 (ENSSSCG00050043737.1): involved in, IEA
- Small nucleolar RNA U3 (ENSSSCG00050043815.1): involved in, IEA
- Small nucleolar RNA U3 (ENSSSCG00050075189.1, ENSSSCG00060012436.1, ENSSSCG00065006397.1): involved in, IEA
- Small nucleolar RNA U3 (ENSSSCG00055022682.1): involved in, IEA
- Small nucleolar RNA U3 (ENSSSCG00055023270.1): involved in, IEA
- Small nucleolar RNA U3 (ENSSSCG00060013500.1): involved in, IEA
- Small nucleolar RNA U3 (ENSSSCG00060064451.1): involved in, IEA
- Small nucleolar RNA U3 (ENSSSCG00060064499.1): involved in, IEA
- Small nucleolar RNA U3 (ENSSSCG00060064702.1): involved in, IEA
- Small nucleolar RNA U3 (ENSSSCG00070002992.1): involved in, IEA
- Small nucleolar RNA U3 (ENSSSCG00070011961.1): involved in, IEA
- Small nucleolar RNA U3 (ENSSSCG00070025468.1): involved in, IEA
- Small nucleolar RNA U3 (multiple genes): involved in, IEA
- snoRNA (ENSSSCG00005000631.1): involved in, IEA
- snoRNA (ENSSSCG00005000635.1): involved in, IEA
- snoRNA (ENSSSCG00005000761.1): involved in, IEA
- snoRNA (ENSSSCG00005002448.1): involved in, IEA
- snoRNA (ENSSSCG00005004823.1, ENSSSCG00030005169.1, ENSSSCG00040001070.1, ENSSSCG00050054170.1): involved in, IEA
- snoRNA (ENSSSCG00005006477.1, ENSSSCG00015074538.1, ENSSSCG00065049044.1): involved in, IEA
- snoRNA (ENSSSCG00005014759.1, ENSSSCG00065051556.1): involved in, IEA
- snoRNA (ENSSSCG00005017069.1, ENSSSCG00040014849.1, ENSSSCG00050010807.1, ENSSSCG00060010312.1): involved in, IEA
- snoRNA (ENSSSCG00005017597.1, ENSSSCG00025003369.1, ENSSSCG00030014606.1, ENSSSCG00035071969.1): involved in, IEA
- snoRNA (ENSSSCG00005020257.1, ENSSSCG00040045812.1, ENSSSCG00050071841.1, ENSSSCG00060073581.1): involved in, IEA
- snoRNA (ENSSSCG00005024066.1, ENSSSCG00030015188.1, ENSSSCG00040015288.1, ENSSSCG00045032316.1): involved in, IEA
- snoRNA (ENSSSCG00005033041.1): involved in, IEA
- snoRNA (ENSSSCG00015020443.1, ENSSSCG00060048993.1): involved in, IEA
- snoRNA (ENSSSCG00015034646.1): involved in, IEA
- snoRNA (ENSSSCG00015042798.1, ENSSSCG00030021554.1): involved in, IEA
- snoRNA (ENSSSCG00015055986.1, ENSSSCG00025018840.1, ENSSSCG00030061857.1, ENSSSCG00070029002.1): involved in, IEA
- snoRNA (ENSSSCG00015072021.1, ENSSSCG00040064131.1, ENSSSCG00055004873.1): involved in, IEA
- snoRNA (ENSSSCG00025031186.1, ENSSSCG00025031266.1, ENSSSCG00055023221.1, ENSSSCG00055023238.1): involved in, IEA
- snoRNA (ENSSSCG00025045882.1): involved in, IEA
- snoRNA (ENSSSCG00025046587.1): involved in, IEA
- snoRNA (ENSSSCG00025053594.1): involved in, IEA
- snoRNA (ENSSSCG00025074569.1, ENSSSCG00030050051.1, ENSSSCG00070017292.1): involved in, IEA
- snoRNA (ENSSSCG00025074853.1, ENSSSCG00030061347.1): involved in, IEA
- snoRNA (ENSSSCG00030019568.1, ENSSSCG00050051829.1, ENSSSCG00060012986.1): involved in, IEA
- snoRNA (ENSSSCG00030049624.1): involved in, IEA
- snoRNA (ENSSSCG00030054275.1): involved in, IEA
- snoRNA (ENSSSCG00030059958.1): involved in, IEA
- snoRNA (ENSSSCG00030062561.1, ENSSSCG00030073391.1): involved in, IEA
- snoRNA (ENSSSCG00040002852.1): involved in, IEA
- snoRNA (ENSSSCG00040074106.1, ENSSSCG00050000797.1): involved in, IEA
- snoRNA (ENSSSCG00040075529.1): involved in, IEA
- snoRNA (ENSSSCG00045018752.1): involved in, IEA
- snoRNA (ENSSSCG00045025863.1, ENSSSCG00055003933.1): involved in, IEA
- snoRNA (ENSSSCG00045031446.1, ENSSSCG00065077435.1): involved in, IEA
- snoRNA (ENSSSCG00045037615.1): involved in, IEA
- snoRNA (ENSSSCG00050037804.1, ENSSSCG00060027119.1): involved in, IEA
- snoRNA (ENSSSCG00050043406.1): involved in, IEA
- snoRNA (ENSSSCG00050043663.1): involved in, IEA
- snoRNA (ENSSSCG00050043802.1): involved in, IEA
- snoRNA (ENSSSCG00050054781.1): involved in, IEA
- snoRNA (ENSSSCG00050078257.1, ENSSSCG00060044036.1): involved in, IEA
- snoRNA (ENSSSCG00055005595.1): involved in, IEA
- snoRNA (ENSSSCG00055023261.1): involved in, IEA
- snoRNA (ENSSSCG00060064440.1): involved in, IEA
- snoRNA (ENSSSCG00060064463.1): involved in, IEA
- snoRNA (ENSSSCG00060064663.1): involved in, IEA
- snoRNA (ENSSSCG00060068408.1): involved in, IEA
- snoRNA (ENSSSCG00065034720.1): involved in, IEA
- snoRNA (ENSSSCG00065037069.1): involved in, IEA
- snoRNA (ENSSSCG00065057264.1): involved in, IEA
- snoRNA (ENSSSCG00065078792.1): involved in, IEA
- snoRNA (ENSSSCG00070003346.1): involved in, IEA
- snoRNA (ENSSSCG00070006974.1): involved in, IEA
- snoRNA (ENSSSCG00070007486.1): involved in, IEA
- snoRNA (ENSSSCG00070016275.1): involved in, IEA
- snoRNA (ENSSSCG00070022753.1): involved in, IEA
- snoRNA (ENSSSCG00070023176.1): involved in, IEA
- snoRNA (ENSSSCG00070023631.1): involved in, IEA
- snoRNA (ENSSSCG00070028699.1): involved in, IEA
- snoRNA (multiple genes): involved in, IEA
- U8 small nucleolar RNA (ENSSSCG00070010106.1): involved in, IEA
- uncharacterized LOC100622037 (ENSSSCG00030013376.1): involved in, IEA
- uncharacterized LOC100622481 (ENSSSCG00005024170.1): involved in, IEA
- uncharacterized LOC100627892 (ENSSSCG00005036897.1): involved in, IEA
- uncharacterized LOC100627892 (ENSSSCG00045034047.1): involved in, IEA
- uncharacterized LOC100627892 (ENSSSCG00045034047.1, ENSSSCG00065007798.1): involved in, IEA
- uncharacterized LOC100739791 (ENSSSCG00030032744.1): involved in, IEA

GO term: RNA processing
Any process involved in the conversion of one or more primary RNA transcripts into one or more mature RNA molecules.
Identifier: GO:0006396
Parent terms: is a primary metabolic process; part of gene expression; part of RNA biosynthetic process
Child terms with annotated genes: tRNA-type intron splice site recognition and cleavage (4); mitochondrial RNA processing (26); RNA 5'-end processing (28); rRNA processing (190); mRNA processing (308); tRNA processing (122); RNA splicing (252); snRNA processing (35); RNA 3'-end processing (92); sno(s)RNA processing (9); regulatory ncRNA processing (42); glycoRNA biosynthetic process (1); lncRNA processing (2)
